Organism: Homo sapiens
Source: Harmonizome dataset HMDB Metabolites of Enzymes
Set type: metabolite
Association: protein-metabolite associations by manual literature curation
Measurement: association by literature curation

Genes (30):
MOGAT1, LIPA, PLB1, MTTP, PNLIPRP2, APOC2, CPT2, LIPC, LIPG, PNLIPRP3, LPL, PNPLA2, MGLL, DGAT1, PNLIPRP1, LIPE, GPAT3, PNPLA4, CPT1A, MOGAT2, PNPLA3, MOGAT3, LIPF, CES1, CEL,
PLIN4, PNLIP, DGAT2, CPT1B, P4HB

Set: TG(16:1(9Z)/20:1(11Z)/20:1(11Z))[iso3]
Link: http://www.hmdb.ca/metabolites/HMDB05442
